GO term: intracellular sodium-activated potassium channel activity
Species: Drosophila melanogaster
Database: Gene Ontology annotations
Description: Enables the transmembrane transfer of potassium by a channel that opens in response to stimulus by a sodium ion or ions. Transport by a channel involves facilitated diffusion of a solute (by an energy-independent process) involving passage through a transmembrane aqueous pore or channel, without evidence for a carrier-mediated mechanism. Sodium activated potassium channels have distinctive properties, including a large single channel conductance, subconductance states, and a block of single channel currents at positive potentials, similar to inward rectification.
Identifier: GO:0005228
Synonyms: intracellular sodium activated potassium channel activity
Parent terms: is a potassium channel activity; is a monoatomic ion-gated channel activity; is a ligand-gated monoatomic cation channel activity
Aspect: molecular function
Evidence codes: IBA biological aspect of ancestor; IDA direct assay

Genes annotated directly (1):
- SLO2 (slowpoke 2): enables, IDA PMID:26823461; IBA
